16621969-Table1
Homo sapiens, Harmonizome dataset GeneSigDB Published Gene Signatures

Study: PMID:16621969
Link: http://genesigdb.org/genesigdb/signaturedetail.jsp?signatureId=16621969-Table1
Set type: PubMedID
Association: gene-PubMedID associations by PubMedID of publication reporting gene signature
Measurement: association by data aggregation

Genes (8):
ACOT8, TMEFF1, PTPRU, IL10RA, ZNF74, FRG1, TCF7, RPS3A
